Organism: Aspergillus nidulans FGSC A4
Source: Gene Ontology annotations
Aspect: biological process
Evidence codes: IEA electronic annotation

Genes annotated directly (1):
- ANIA_01973 (v-SNARE protein VTI1): involved in, IEA

GO term: vacuolar calcium ion homeostasis
Any process involved in the maintenance of an internal steady state of calcium ions in the vacuole or between a vacuole and its surroundings.
Identifier: GO:0007036
Parent terms: is a intracellular calcium ion homeostasis
